Gene list: Myelitis
Species: Homo sapiens
Database: Enrichr library Rare Diseases AutoRIF ARCHS4 Predictions
Set type: genes associated with a disease
Resource: https://amp.pharm.mssm.edu/geneshot/

Genes (200):
ABCD1, ACP5, ACSL1, ADA2, ADORA2A, ADPRH, AMPD3, AOAH, AP5B1, APOBR, ARAP1, ARHGAP31, ARHGEF2, ARRB2, BCL3, C1QA, C1QC, C3AR1, C5AR1, CAPG, CCR1, CCR5, CCRL2, CD14, CD163,
CD274, CD4, CD40, CD53, CD68, CD86, CEBPB, CH507-9B2.1, CHMP4B, CMKLR1, CREG1, CSF1R, CTSB, CTSD, CTSH, CTSS, CTSZ, CXCL16, CYBA, CYBB, CYTH1, CYTH4, DHX58, DRAM1, EFHD2,
EHBP1L1, EHD1, ELF4, ELL, EMILIN2, FCER1G, FCGR2B, FCGRT, FERMT3, FLVCR2, FMNL1, FOLR2, FTL, GAA, GBP2, GM2A, GMIP, GNAI2, GPR132, GPR84, GRAMD1A, GRINA, GRN, HCK, HCLS1,
HELZ2, HLA-A, HLA-DRB1, ICAM1, IER3, IFI30, IFNGR2, IL10RA, IL1RN, IL27, IRF5, IRF7, ITGAX, LACTB, LAMP1, LAP3, LAPTM5, LCP2, LGALS9, LGMN, LILRB1, LILRB2, LILRB3, LILRB4, LILRB5,
LITAF, LYN, MAN2B1, MAPKAPK2, METRNL, MGAT1, MMP19, MMP9, MOB3C, MSC, MX2, MYO1G, MYO9B, NCF1, NCF2, NCKAP1L, NFKB1, NFKB2, NFKBIE, NINJ1, NIPAL4, NOD2, NPC2, NPL, NUCB1,
OAS2, OASL, OGFR, OSCAR, PARP10, PARP12, PFKFB3, PIK3AP1, PIK3R5, PILRA, PIM3, PLAUR, PLEKHM2, PLEKHO1, PLEKHO2, PPP1R18, PRKCD, PSAP, PTPN1, PTPN6, RAB7B, RAPGEF1, RASSF4, RELB, RHOG,
RNASE1, RNF19B, RPS6KA1, SBNO2, SECTM1, SH3BP1, SIGLEC1, SIGLEC9, SIRPA, SLAMF1, SLAMF7, SLC15A3, SLC2A6, SLC43A2, SOCS1, SOCS3, SOD2, SPHK1, SPI1, SQOR, SRC, STAB1, STAT5A, STAT6, STK40,
STX11, STXBP2, TAP1, TCIRG1, THEMIS2, TICAM1, TLR2, TMEM127, TNF, TNFAIP2, TNFRSF14, TNFRSF1B, TNIP1, TOM1, TPP1, TRAF1, TRIM25, TSPAN33, TYMP, TYROBP, UNC93B1, VASP, VAV1, VSIG4, ZC3H12A
